Organism: Homo sapiens
Source: miEAA, NPInter mature

microRNAs (10):
- hsa-miR-190a-5p
- hsa-miR-190b-5p
- hsa-miR-219a-5p
- hsa-miR-221-3p
- hsa-miR-302d-3p
- hsa-miR-373-3p
- hsa-miR-520b-3p
- hsa-miR-520c-3p
- hsa-miR-520e-3p
- hsa-miR-520f-3p

microRNA set: RP5-930J4.4
